# IKZF3 (IKAROS family zinc finger 3)

Organism: Homo sapiens
Source: ChEA3 tissue library, endocrine glands
Content: genes co-expressed with the factor in samples of this tissue

Co-expressed genes (300):
CROCCP3, TRAJ10, TRAJ12, TRAJ26, ZC3H6, RP11-444B24.2, TRAJ29, TRAJ32, TRAJ7, RP11-91K8.4, TRAJ6, DNASE1, TRAJ35, TRAJ18, TRAJ28, TRAJ3, TRAJ33, TRAJ39, TRAJ41, GUSBP2, CHST12, ASS1P1, TRAJ44, TRAJ13, TRAJ19,
SUZ12P1, CIITA, TRAJ16, TRAJ50, TRAJ31, TRAJ14, TRAJ17, ZNF519, TRAJ1, NPAP1P4, TRAJ22, BCLAF3, TRAJ24, TRAJ54, TRAJ36, TRAJ20, TRAJ9, RP3-449O17.1, TRAJ4, ADAM28, FCRL3, TRAJ8, BNIP3P41, ZNF708, ZNF891,
ZNF154, IGHJ2P, ITGAL, EMP2, TRAJ43, TRAJ11, AC008984.6, TRAF3IP3, TRAJ27, AKNA, MTCO2P33, TRAJ42, TRAJ2, TRAJ30, TRBJ1-2, ZNF470, RP11-320N7.1, TRAJ34, RP11-10O17.1, GPRIN3, FMO7P, GLYATL1B, POU2AF1, TRAJ5, SCAND2P,
RP11-440I14.4, FGFR3P5, TRAJ51, RPL39P28, RNFT2, TRAJ25, TRAJ48, TMEM154, CTD-2117L12.3, TRAJ21, OR5AC4P, AC005042.3, MYLK3, GU182352.1, OR7E156P, VN1R33P, TRAJ38, TRAJ23, PRAMEF31P, TRAJ40, TRAJ46, RP11-98F19.1, AC079199.2, TRAJ49, PTH2,
TRAJ53, MYOZ3, ZNF605, LY9, SP100, ZNF564, RPL34P17, TOMM20P2, VN1R64P, CD96, TRAJ37, HSF5, GRAMD4P8, IL21R, PLXDC1, KRT126P, SMCP, DUXAP4, SLAMF6P1, CTC-312O10.2, LAIR1, HLA-DQA1, AC010086.1, POTEA, NCOR1P3,
NCKAP1L, CTB-56J15.1, RP11-481L19.3, IAPP, RP11-23J9.3, ACTRT2, IGHJ3P, CTC-575C13.4, RILPL2, NOS2P4, ADD2, IQCF4P, OR7E106P, CHFR, IGHD2-2, BRWD1P2, DUSP19, AC021021.1, RFX4, CTD-2245F17.3, CABP2, SPAAR, UBE2Q2P1, OR1X1P, RP11-928F19.3,
RP11-513O17.1, IGHD2-8, RP11-113K21.1, VN1R32P, GIMD1, PPP1R2P5, RRN3P1, OR6M3P, SYNJ2BP-COX16, AC083899.1, OR5AH1P, RP4-710L4.2, RP11-548K12.5, TRAJ47, LSP1P3, RP11-395A23.1, RP11-402J7.2, RP11-72I2.1, IGHJ1P, TRAV38-1, MAPKAPK5, FCRL2, E2F3P1, RBMY2BP, RP11-404F10.6,
MAST3, ZNRF4, NLRC3, ZNF831, IGHD3-3, GPR174, IGHD3-16, BTG1P1, KYNUP3, DMGDH, CCDC30, CETN1, OR5G4P, HLA-DPA2, ZNF283, AC093642.5, AC003958.1, KRT41P, CTD-2509G16.1, RP11-358D17.1, SRGAP3, KRT77, RP11-307I2.1, CTHRC1P1, MTND6P3,
RHOH, HMGN2P38, SASH3, RP11-848P1.9, OR5AK4P, KYNU, DPY19L2P2, RP11-157F24.1, NR5A2, VN1R104P, AC114783.1, TRBJ1-3, VPS53, DET1, RP11-510M2.4, ZNF383, OR5H8, AC129778.2, RP11-746M1.8, RP11-311H10.7, RPL5P13, RPL23AP76, RP5-1053E7.2, OR5AK2, IGHV3-29,
RP11-231I13.2, TRAJ45, LLNLF-136C3.1, AC010970.2, TAF1, SNAPC5P1, SALL4P5, SLC25A51P1, OR10J2P, RP11-212D3.2, RP11-428G5.4, RP11-505P4.5, RPL29P32, RP11-69H7.2, KRT37, CEACAMP3, RP11-59H1.1, TRAJ57, TRAJ52, RP11-235D19.4, OR4A40P, IGHV3-33-2, AC245015.1, TRBJ2-5, RETNLB,
RP11-326A13.3, CD38, DISP2, LRRK1, FAM166AP1, RP4-673D20.5, PHKG1P1, RP11-144A16.3, IGHD2-15, CTD-2144E22.11, RP5-947P14.2, OR1E1, DTWD2, MED28P2, L1TD1, TPTE2P2, OR7E55P, RP11-815I9.3, OR5C1, C2orf81, MYOD1, RNASE12, DTHD1, RP11-481L19.2, RNF186,
RP11-486M3.3, RP11-96F8.1, SMARCE1P7, RP11-466P24.5, AC104389.32, RP11-529I21.2, OR52U1P, CTD-2324A24.2, MTATP6P2, IKZF1, IQCF2, IGKV1-32, TRBV1, CDRT4, ZNF705CP, LL22NC03-22A12.12, AL078584.1, ATXN3, RP11-210L7.1, FRG2DP, TRAJ56, FAXC, ZNF385C, LELP1, IGHV3-37
